Organism: Homo sapiens
Source: GTRD 20.06 (part 1 of 5)
Method: at least one ChIP-seq meta-cluster of the factor in the promoter, -1000 to +100 bp from the transcription start site

Bound genes (13849):
A1BG, A1BG-AS1, A2M-AS1, AAAS, AACS, AADAT, AAMDC, AAMP, AAR2, AARD, AARS1, AARS2, AARSD1, AASDH, AASDHPPT, AATBC, ABALON, ABCA13, ABCA15P, ABCA17P, ABCA2, ABCA3, ABCA4, ABCA6, ABCA7,
ABCB1, ABCB10, ABCB6, ABCB7, ABCB8, ABCB9, ABCC1, ABCC10, ABCC12, ABCC4, ABCC5, ABCD1, ABCD4, ABCE1, ABCF1, ABCF2, ABCF3, ABCG1, ABHD1, ABHD12, ABHD12B, ABHD14A, ABHD14A-ACY1, ABHD14B, ABHD17A,
ABHD18, ABHD3, ABHD5, ABHD6, ABHD8, ABI1, ABI2, ABI3, ABITRAM, ABL1, ABLIM3, ABO, ABR, ABRAXAS1, ABRAXAS2, ABT1, ABTB1, ABTB3, AC000035.1, AC000372.1, AC001226.1, AC002368.1, AC002456.1, AC002470.1, AC002551.1,
AC003009.1, AC003991.1, AC004053.1, AC004054.1, AC004067.1, AC004069.1, AC004492.1, AC004528.2, AC004597.1, AC004637.1, AC004771.3, AC004771.4, AC004825.2, AC004839.2, AC004908.2, AC004917.1, AC005013.1, AC005224.1, AC005225.2, AC005329.2, AC005332.4, AC005342.1, AC005381.1, AC005394.1, AC005519.1,
AC005523.1, AC005537.1, AC005609.4, AC005609.5, AC005618.1, AC005696.1, AC005740.4, AC005753.1, AC005757.1, AC005774.2, AC005785.1, AC005789.1, AC005972.1, AC005972.3, AC006116.6, AC006157.1, AC006213.2, AC006435.3, AC006504.7, AC006581.1, AC006960.3, AC006974.1, AC007375.3, AC007384.1, AC007405.3,
AC007601.2, AC007639.1, AC007656.2, AC007686.3, AC007795.1, AC007834.1, AC007879.1, AC007922.1, AC007950.2, AC007952.3, AC007991.2, AC007991.3, AC008060.2, AC008060.4, AC008115.1, AC008164.1, AC008280.3, AC008395.1, AC008403.3, AC008438.2, AC008507.2, AC008522.1, AC008543.5, AC008572.1, AC008652.1,
AC008655.1, AC008667.3, AC008667.4, AC008686.1, AC008734.2, AC008735.2, AC008738.1, AC008763.1, AC008764.6, AC008764.7, AC008897.2, AC009086.2, AC009093.2, AC009126.1, AC009127.1, AC009133.2, AC009145.3, AC009292.2, AC009320.1, AC009509.2, AC009522.1, AC009560.1, AC009570.1, AC009720.1, AC009779.5,
AC009902.3, AC009951.5, AC009961.1, AC010198.1, AC010205.1, AC010271.2, AC010273.2, AC010319.3, AC010319.5, AC010325.2, AC010335.1, AC010336.1, AC010401.1, AC010451.2, AC010547.2, AC010654.1, AC010719.1, AC010735.2, AC010761.5, AC010761.6, AC010894.3, AC010907.2, AC010980.1, AC010997.3, AC010997.5,
AC011005.4, AC011352.1, AC011352.3, AC011374.1, AC011389.2, AC011410.1, AC011445.2, AC011450.1, AC011455.1, AC011468.5, AC011595.1, AC011815.1, AC011816.2, AC012073.1, AC012150.1, AC012213.4, AC012306.2, AC012313.7, AC012313.9, AC012358.3, AC012366.1, AC012368.1, AC012456.2, AC012485.1, AC012507.3,
AC012676.3, AC013394.1, AC013437.1, AC013546.1, AC013726.1, AC015712.1, AC015726.2, AC015795.1, AC015802.4, AC015813.1, AC015813.4, AC015819.1, AC015819.2, AC015849.2, AC015911.2, AC015912.3, AC015967.1, AC016027.1, AC016257.1, AC016383.1, AC016405.2, AC016526.4, AC016722.3, AC016738.1, AC016747.3,
AC016773.1, AC016876.3, AC017100.1, AC017104.1, AC017104.3, AC018638.7, AC018653.1, AC018690.1, AC018716.1, AC018761.2, AC018814.1, AC018926.2, AC019211.1, AC020559.1, AC020659.2, AC020661.4, AC020765.2, AC020891.1, AC020910.5, AC020922.4, AC020978.5, AC021087.4, AC021422.1, AC021491.1, AC021549.1,
AC021678.2, AC021739.2, AC022007.1, AC022098.2, AC022098.4, AC022146.2, AC022154.1, AC022182.1, AC022182.2, AC022201.2, AC022509.3, AC022509.4, AC022706.1, AC022778.1, AC022784.3, AC022784.6, AC022884.1, AC022916.1, AC022929.2, AC023043.4, AC023300.1, AC023389.1, AC023509.3, AC023794.6, AC024267.3,
AC024575.1, AC024884.2, AC024909.1, AC025031.4, AC025048.1, AC025165.5, AC025287.2, AC025437.4, AC025437.5, AC025442.1, AC026191.1, AC026369.2, AC026458.2, AC026471.3, AC026770.1, AC026780.2, AC027031.2, AC027644.3, AC027796.1, AC034102.3, AC034102.6, AC034195.1, AC034213.1, AC040914.1, AC040934.1,
AC044849.1, AC048341.2, AC048382.6, AC051619.6, AC055716.3, AC060234.1, AC062004.1, AC064807.3, AC067930.1, AC068051.1, AC068189.1, AC068205.1, AC068205.2, AC068389.2, AC068418.1, AC068473.5, AC068580.1, AC068643.1, AC068672.1, AC068790.6, AC068831.6, AC068898.1, AC068987.2, AC069148.1, AC069213.1,
AC073263.2, AC073314.1, AC073508.3, AC073657.1, AC073896.4, AC074032.1, AC074044.1, AC074050.2, AC074099.1, AC074286.1, AC074344.2, AC078802.1, AC078828.1, AC078852.2, AC078880.2, AC078929.1, AC079171.1, AC079305.1, AC079305.3, AC079414.3, AC079610.1, AC080078.1, AC080188.1, AC083806.3, AC083843.2,
AC083880.1, AC084018.2, AC084036.1, AC084291.1, AC084809.1, AC087164.1, AC087222.1, AC087239.1, AC087280.2, AC087289.2, AC087289.5, AC087392.5, AC087521.1, AC087627.1, AC087683.2, AC090150.2, AC090164.2, AC090360.1, AC090425.3, AC090510.3, AC090527.3, AC090607.5, AC090617.1, AC090618.1, AC090630.1,
AC090791.1, AC090826.2, AC090844.2, AC090948.2, AC091045.1, AC091062.1, AC091132.2, AC091271.1, AC091564.2, AC091564.6, AC091736.1, AC091917.3, AC091946.1, AC091979.2, AC092068.2, AC092112.1, AC092119.3, AC092120.1, AC092431.1, AC092468.1, AC092590.1, AC092720.1, AC092807.3, AC092868.2, AC092944.1,
AC093010.2, AC093248.1, AC093249.2, AC093424.1, AC093484.2, AC093523.1, AC093620.1, AC093702.1, AC093864.1, AC093865.1, AC093904.1, AC096669.1, AC097358.2, AC097372.1, AC097381.3, AC097724.1, AC098614.1, AC098828.2, AC098850.2, AC098934.4, AC099343.2, AC099508.1, AC099524.1, AC099541.1, AC099550.1,
AC099786.3, AC100778.1, AC100791.2, AC100793.2, AC100835.1, AC100839.2, AC103563.2, AC103564.1, AC103591.3, AC103702.1, AC103724.3, AC103925.1, AC103952.1, AC104123.1, AC104129.1, AC104365.3, AC104389.2, AC104411.1, AC104461.1, AC104564.2, AC104640.1, AC104695.4, AC104984.1, AC104985.2, AC105105.1,
AC106028.2, AC106782.5, AC106799.1, AC106874.1, AC107074.1, AC108025.1, AC108058.1, AC108134.3, AC108136.1, AC108463.2, AC108488.1, AC108693.2, AC108868.2, AC109462.3, AC109597.2, AC110058.1, AC110285.5, AC110285.6, AC110769.1, AC110769.2, AC112219.2, AC112220.2, AC112495.1, AC112721.2, AC113398.2,
AC114271.1, AC114488.3, AC114760.2, AC114803.1, AC114814.1, AC114956.1, AC114956.3, AC115618.1, AC116021.1, AC116036.2, AC116312.1, AC116351.2, AC116366.1, AC117490.2, AC117500.3, AC118553.1, AC118658.1, AC118754.2, AC118755.2, AC120114.2, AC121338.2, AC121757.1, AC121761.2, AC121764.1, AC122688.2,
AC123912.1, AC125257.1, AC125494.1, AC125603.1, AC125613.1, AC126763.1, AC126773.6, AC127496.4, AC128709.3, AC129492.2, AC130371.1, AC132872.1, AC132872.3, AC133065.1, AC133106.1, AC133550.3, AC133552.5, AC133919.1, AC133961.1, AC134043.2, AC134312.6, AC134349.1, AC134682.1, AC134772.1, AC135048.3,
AC135050.3, AC135050.5, AC135178.4, AC135782.2, AC135782.3, AC136475.5, AC136475.7, AC137590.2, AC137630.3, AC137630.4, AC138123.1, AC139887.1, AC140725.1, AC142472.1, AC144836.1, AC145207.2, AC145285.2, AC145285.3, AC211433.2, AC211476.2, AC233280.1, AC233992.1, AC233992.3, AC239799.1, AC242426.2,
AC242426.3, AC242842.1, AC243571.2, AC243585.2, AC243829.5, AC243965.2, AC243967.3, AC244453.2, AC244517.11, AC245014.1, AC245014.3, AC245041.2, AC245052.1, AC245140.2, AC245884.8, AC254629.1, AC254633.1, ACACA, ACAD10, ACAD8, ACAD9, ACADS, ACADVL, ACAP1, ACAP3,
ACAT1, ACBD4, ACBD5, ACBD7, ACCS, ACD, ACE, ACE2, ACER2, ACHE, ACKR2, ACKR3, ACLY, ACO2, ACOT11, ACOT13, ACOT7, ACOT9, ACOX1, ACOX2, ACOX3, ACOXL, ACOXL-AS1, ACP1, ACP2,
ACP3, ACP5, ACRBP, ACSF3, ACSL1, ACSL4, ACSL5, ACSM1, ACSM2B, ACSS2, ACSS3, ACTB, ACTG1, ACTMAP, ACTN1, ACTN2, ACTN4, ACTR10, ACTR1A, ACTR1B, ACTR3, ACTR3B, ACTR3C, ACTR6, ACTR8,
ACVR1, ACVR1B, ACVR1C, ACVR2A, ACY1, ACY3, ACYP2, AD000671.3, ADA2, ADAD1P2, ADAM10, ADAM11, ADAM15, ADAM17, ADAM18, ADAM22, ADAM23, ADAM28, ADAM30, ADAM32, ADAM9, ADAMTS12, ADAMTS13, ADAMTS14, ADAMTS17,
ADAMTS18, ADAMTS19, ADAMTS6, ADAMTS7, ADAMTS7P1, ADAMTS7P4, ADAMTS8, ADAMTSL2, ADAMTSL3, ADAMTSL4, ADAMTSL5, ADAP1, ADAP2, ADAR, ADARB1, ADARB2, ADAT1, ADAT2, ADAT3, ADCK1, ADCK2, ADCK5, ADCY1, ADCY4, ADCY7,
ADCY9, ADD1, ADD3, ADGRA2, ADGRB2, ADGRB3, ADGRD1, ADGRD2, ADGRE3, ADGRE5, ADGRG1, ADGRG3, ADGRG4, ADGRG6, ADGRG7, ADGRL1-AS1, ADGRL2, ADGRL4, ADH7, ADHFE1, ADI1, ADIPOR1, ADISSP, ADK, ADM,
ADM2, ADNP, ADORA1, ADORA2A, ADORA2B, ADORA3, ADPGK, ADPGK-AS1, ADPRM, ADPRS, ADRA1A, ADRA1B, ADRA1D, ADRA2A, ADRA2B, ADRA2C, ADRB3, ADRM1, ADSL, ADSS1, ADSS2, ADTRP, AEBP1, AEBP2, AF111167.1,
AF127936.1, AF129408.1, AF131216.4, AFAP1, AFAP1L1, AFDN, AFF1, AFF2, AFF3, AFF4, AFG2B, AFG3L2, AFMID, AFTPH, AGAP1, AGAP2, AGAP2-AS1, AGAP3, AGBL2, AGBL3, AGFG1, AGFG2, AGK, AGK-DT, AGL,
AGO1, AGO2, AGO3, AGPAT1, AGPAT3, AGPAT5, AGPS, AGPS-DT, AGR2, AGRN, AHCTF1, AHCY, AHCYL1, AHCYL2, AHDC1, AHI1, AHI1-DT, AHRR, AHSA1, AHSA2P, AIDA, AIG1, AIM2, AIMP1, AIMP2,
AIPL1, AIRIM, AJ003147.2, AJM1, AJUBA, AK2, AK3, AK5, AK6, AK9, AKAP1, AKAP11, AKAP12, AKAP13, AKAP17A, AKAP19, AKAP2, AKAP5, AKAP7, AKAP8, AKAP8L, AKIRIN1, AKIRIN2, AKNA, AKNAD1,
AKR1B15, AKR1C2, AKT1S1, AL008628.1, AL008635.1, AL008718.2, AL009181.1, AL021393.1, AL021878.2, AL022157.1, AL022313.2, AL022315.1, AL022328.1, AL023803.3, AL023806.1, AL023881.1, AL024474.2, AL031056.1, AL031432.3, AL031665.2, AL031773.1, AL033528.2, AL034428.1, AL034548.1, AL035420.3,
AL035701.1, AL049597.2, AL049747.1, AL049775.3, AL049796.1, AL049874.3, AL050338.1, AL050343.2, AL050403.2, AL078581.3, AL078612.1, AL080251.1, AL109614.1, AL117332.1, AL117378.2, AL118558.3, AL121578.3, AL121672.1, AL121845.4, AL121906.1, AL121944.1, AL121985.1, AL121987.1, AL121988.1, AL132801.1,
AL132857.1, AL133346.1, AL133396.2, AL133551.1, AL135818.1, AL135905.1, AL135936.1, AL136115.1, AL136301.1, AL136309.4, AL136361.1, AL136368.1, AL136369.2, AL136982.7, AL137009.1, AL137802.2, AL137856.1, AL138760.1, AL138767.1, AL138831.1, AL138885.2, AL138899.1, AL138966.2, AL138995.1, AL139035.1,
AL139099.4, AL139246.5, AL139288.1, AL139384.2, AL139412.1, AL139420.2, AL139807.1, AL157392.3, AL157813.1, AL157888.1, AL158055.1, AL158071.4, AL158207.2, AL158211.2, AL158801.3, AL158817.1, AL158832.1, AL160004.1, AL160291.1, AL160408.2, AL160408.3, AL161729.2, AL161772.1, AL161785.3, AL161891.1,
AL161937.1, AL162171.1, AL162591.2, AL162595.2, AL162713.1, AL353597.1, AL353622.2, AL353708.1, AL353708.3, AL353732.1, AL353771.1, AL353801.3, AL353803.4, AL354694.1, AL354707.1, AL355075.4, AL355076.2, AL355297.2, AL355472.2, AL355482.1, AL355483.1, AL355490.2, AL355870.1, AL355994.3, AL356108.1,
AL356488.2, AL356859.1, AL357033.3, AL357127.1, AL357140.2, AL357936.1, AL358790.1, AL358933.1, AL359182.1, AL359232.1, AL359317.1, AL359397.1, AL359710.1, AL359764.1, AL359878.1, AL359915.1, AL360182.2, AL360270.3, AL365295.1, AL390066.1, AL390195.1, AL390726.3, AL390816.2, AL391097.2, AL391834.1,
AL391863.2, AL392046.1, AL392089.1, AL442128.2, AL445190.1, AL445288.1, AL445490.1, AL445645.1, AL449423.1, AL450267.1, AL450344.3, AL450469.1, AL451085.1, AL499627.1, AL512288.1, AL512598.1, AL512604.3, AL512625.2, AL513165.1, AL513211.1, AL513314.1, AL583722.2, AL589843.1, AL589863.1, AL590714.1,
AL590867.1, AL591222.1, AL592071.1, AL596087.3, AL596094.1, AL604028.1, AL606491.1, AL627171.1, AL627309.3, AL645465.1, AL645608.8, AL645924.1, AL691403.2, AL731577.2, AL732314.6, AL807740.1, ALAD, ALAS1, ALCAM, ALDH1A2, ALDH1L1, ALDH2, ALDH3A1, ALDH3A2, ALDH3B1,
ALDH3B2, ALDH5A1, ALDH7A1, ALDH8A1, ALDH9A1, ALDOA, ALDOC, ALG1, ALG10, ALG10B, ALG12, ALG13, ALG1L9P, ALG2, ALG3, ALG5, ALG6, ALG9, ALKBH1, ALKBH2, ALKBH3, ALKBH4, ALKBH7, ALMS1, ALOX12B,
ALOX12P2, ALOX15, ALOX5, ALOX5AP, ALOXE3, ALPK2, ALPL, ALS2, ALS2CL, ALYREF, AMACR, AMANZI, AMBRA1, AMD1, AMDHD2, AMFR, AMH, AMIGO2, AMIGO3, AMMECR1L, AMN, AMN1, AMOTL1, AMPD2, AMPD3,
AMPH, AMT, AMZ2, AMZ2P1, ANAPC10, ANAPC11, ANAPC15, ANAPC16, ANAPC2, ANAPC5, ANGEL2, ANGPT1, ANGPTL6, ANK2, ANK3, ANKAR, ANKDD1A, ANKFY1, ANKH, ANKLE2, ANKRA2, ANKRD10, ANKRD11, ANKRD11-AS3, ANKRD13C,
ANKRD13C-DT, ANKRD13D, ANKRD17, ANKRD17-DT, ANKRD18B, ANKRD19P, ANKRD2, ANKRD20A1, ANKRD20A11P, ANKRD20A3P, ANKRD20A5P, ANKRD23, ANKRD24, ANKRD26P3, ANKRD28, ANKRD31, ANKRD33, ANKRD33B, ANKRD33BP1, ANKRD34A, ANKRD34B, ANKRD36, ANKRD36B, ANKRD36BP2, ANKRD36C,
ANKRD37, ANKRD39, ANKRD42, ANKRD42-DT, ANKRD44, ANKRD46, ANKRD49, ANKRD52, ANKRD53, ANKRD54, ANKRD6, ANKRD62, ANKRD63, ANKRD9, ANKS1B, ANKS3, ANKS6, ANKUB1, ANO1, ANO10, ANO3, ANO6, ANO7, ANO8, ANP32B,
ANP32E, ANTKMT, ANTXR1, ANTXR2, ANTXRL, ANXA11, ANXA2, ANXA2R, ANXA3, ANXA4, ANXA5, ANXA6, ANXA8L1, AOAH, AOAH-IT1, AOPEP, AP000347.2, AP000424.2, AP000757.2, AP000769.2, AP000879.2, AP000892.1, AP000936.1, AP000944.1, AP001005.3,
AP001046.1, AP001062.2, AP001107.2, AP001107.3, AP001107.5, AP001160.3, AP001180.2, AP001189.4, AP001189.5, AP001267.1, AP001432.1, AP001437.1, AP001453.1, AP001496.1, AP001625.2, AP001922.6, AP001972.4, AP002358.1, AP002433.1, AP002478.2, AP003031.1, AP003064.1, AP003068.1, AP003071.1, AP003119.3,
AP003123.1, AP003174.1, AP003392.4, AP003396.3, AP003419.3, AP003472.2, AP003717.1, AP004609.3, AP005131.1, AP005131.2, AP005131.7, AP005264.4, AP005329.3, AP005432.2, AP005482.2, AP005899.1, AP006259.1, AP006287.2, AP006621.1, AP1G1, AP1G2, AP1M1, AP1S3, AP2A1, AP2A2,
AP2B1, AP2M1, AP2S1, AP3B2, AP3D1, AP3M1, AP3M2, AP3S1, AP3S2, AP4B1, AP4E1, AP4M1, AP5B1, AP5S1, APAF1, APBA1, APBA3, APBB1, APBB1IP, APBB2, APBB3, APC2, APEH, APELA, APEX1,
APH1B, API5, APIP, APLN, APLP1, APLP2, APMAP, APOBEC3B, APOBEC3C, APOBEC3D, APOBEC3F, APOBEC3G, APOBEC3H, APOE, APOL2, APOLTP, APOO, APP, APP-DT, APPL1, APRT, APTX, AQP11, AQP12B, AQP3,
AQP6, AQP7, AQR, ARAF, ARAP1, ARAP1-AS2, ARAP2, ARAP2-AS1, ARB2A, ARCN1, AREG, AREL1, ARF4, ARF5, ARF6, ARFGAP1, ARFGAP2, ARFIP1, ARFRP1, ARG2, ARHGAP1, ARHGAP10, ARHGAP11A, ARHGAP11B-DT, ARHGAP12,
ARHGAP15, ARHGAP18, ARHGAP20, ARHGAP21, ARHGAP22, ARHGAP23, ARHGAP24, ARHGAP25, ARHGAP26, ARHGAP27, ARHGAP28, ARHGAP29-AS1, ARHGAP30, ARHGAP32, ARHGAP4, ARHGAP40, ARHGAP42-AS1, ARHGAP44, ARHGAP45, ARHGAP5, ARHGAP9, ARHGDIA, ARHGDIB, ARHGEF1, ARHGEF10L,
ARHGEF12, ARHGEF16, ARHGEF17, ARHGEF18, ARHGEF19, ARHGEF2, ARHGEF26-AS1, ARHGEF3, ARHGEF33, ARHGEF37, ARHGEF38, ARHGEF6, ARHGEF7, ARID1A, ARID1B, ARID2, ARID3A, ARID3B, ARID4A, ARIH1, ARIH2, ARK2N, ARL1, ARL10, ARL11,
ARL13B, ARL14EP, ARL14EPL, ARL2, ARL2-SNX15, ARL2BP, ARL2BPP10, ARL3, ARL4A, ARL4C, ARL4D, ARL5A, ARL6, ARL6IP1, ARL6IP4, ARL6IP6, ARL8B, ARMC1, ARMC12, ARMC3, ARMC5, ARMC6, ARMC7, ARMC9, ARMCX4,
ARMCX5, ARMCX5-GPRASP2, ARMCX6, ARMH1, ARMH3, ARMH4, ARNT, ARPC1A, ARPC3, ARPC5, ARPC5L, ARPP19, ARRB2, ARRDC1, ARRDC1-AS1, ARRDC2, ARRDC3, ARRDC3-AS1, ARSA, ARSB, ARSG, ARSK, ARTN, ARV1, ARVCF,
ASAH1, ASAH2, ASAP1, ASAP2, ASB13, ASB15-AS1, ASB16-AS1, ASB5, ASB6, ASB8, ASCC1, ASCC2, ASCC3, ASF1A, ASF1B, ASGR1, ASH2L, ASIC1, ASL, ASNS, ASNSD1, ASPHD1, ASPHD2, ASRGL1, ASS1,
ASTE1, ASTL, ASXL1, ASXL3, ATAD1, ATAD2, ATAD2B, ATAD3A, ATAD3B, ATAD5, ATAT1, ATCAY, ATF1, ATF3, ATF4, ATF5, ATF6, ATF6-DT, ATF7, ATF7-NPFF, ATF7IP, ATF7IP2, ATG10, ATG101, ATG12,
ATG13, ATG14, ATG16L1, ATG16L2, ATG3, ATG4B, ATG4C, ATG4D, ATG5, ATG7, ATG9B, ATL1, ATL2, ATL3, ATM, ATMIN, ATN1, ATOH8, ATOSA, ATOSB, ATP10B, ATP10D, ATP11A, ATP11B, ATP11C,
ATP12A, ATP13A2, ATP13A5, ATP1A1-AS1, ATP1B1, ATP1B3, ATP2A3, ATP2B1, ATP2B1-AS1, ATP2B4, ATP2C1, ATP4A, ATP5F1B, ATP5F1D, ATP5F1E, ATP5IF1, ATP5MC1, ATP5MC2, ATP5ME, ATP5MF, ATP5MF-PTCD1, ATP5MFP1, ATP5MG, ATP5MJ, ATP5MK,
ATP5PB, ATP5PDP1, ATP5PDP3, ATP5PO, ATP6AP1, ATP6AP1-DT, ATP6AP2, ATP6V0A1, ATP6V0A2, ATP6V0B, ATP6V0CP3, ATP6V0D1, ATP6V0D1-DT, ATP6V0D2, ATP6V0E1P4, ATP6V0E2, ATP6V1B1-AS1, ATP6V1C2, ATP6V1D, ATP6V1E1, ATP6V1E2, ATP6V1FP2, ATP6V1G2, ATP6V1G2-DDX39B, ATP7A,
ATP7B, ATP8A1, ATP8B1-AS1, ATP8B2, ATP8B3, ATP8B4, ATP9B, ATPAF1, ATPAF2, ATRAID, ATRX, ATXN1, ATXN10, ATXN1L, ATXN2L, ATXN3, ATXN7L1, ATXN7L2, ATXN7L3, ATXN7L3-AS1, ATXN7L3B, AUH, AUNIP, AUP1, AURKA,
AURKAIP1, AUTS2, AVIL, AVL9, AVPI1, AVPR1B, AVPR1B-DT, AXDND1, AXIN1, AXIN2, AZGP1P1, AZGP1P2, AZI2, AZIN1, AZIN2, B2M, B3GALNT1, B3GALNT2, B3GALT4, B3GALT6, B3GALT9, B3GLCT, B3GNT3, B3GNT5, B3GNT7,
B4GALNT1, B4GALT2, B4GALT3, B4GALT4, B4GALT5, B4GALT6, B4GALT7, B9D1, BAALC, BABAM1, BACC1, BACE1, BACH2, BAG3, BAG5, BAG6, BAHD1, BAIAP2, BAIAP2-DT, BAIAP2L1, BAIAP3, BAK1, BAMBI, BANK1, BANP,
BAP1, BARHL1, BASP1, BASP1-AS1, BATF2, BATF3, BAX, BAZ1B, BAZ2A, BAZ2B, BBIP1, BBLN, BBOF1, BBS1, BBS12, BBS2, BBS4, BBS7, BBS7-DT, BBX, BCAM, BCAP29, BCAP31, BCAR1, BCAR3,
BCAS2, BCAS3, BCAS4, BCAT2, BCCIP, BCDIN3D-AS1, BCKDHB, BCKDK, BCL10, BCL11B, BCL2, BCL2A1, BCL2L1, BCL2L11, BCL2L12, BCL2L13, BCL2L14, BCL2L2, BCL2L2-PABPN1, BCL6B, BCL7B, BCL7C, BCL9, BCL9L, BCO2,
BCOR, BCORL1, BCORP1, BCR, BCRP2, BCRP8, BCS1L, BCYRN1, BDH2, BDNF, BDNF-AS, BDP1, BEAN1, BECN1, BEND3, BEND4, BEND6, BEST1, BET1, BFSP1, BFSP2, BHLHA15, BHLHE22-AS1, BHLHE40-AS1, BHLHE41,
BICD1, BICD2, BICDL1, BICDL2, BICRA, BICRA-AS2, BIK, BIN1, BIN2, BIN3, BIRC2, BIRC3, BIRC5, BIRC7, BIVM, BLCAP, BLNK, BLOC1S2, BLOC1S3, BLOC1S5, BLOC1S5-TXNDC5, BLOC1S6, BLTP1, BLTP2, BLTP3A,
BLVRA, BLZF1, BMAL2, BMERB1, BMF, BMP1, BMP2, BMP4, BMP7, BMP8A, BMP8B, BMS1, BMS1P1, BNC2, BNC2-AS1, BNIP1, BNIP3L, BOD1, BOD1L1, BOLA1, BOLA3, BOLA3-DT, BOLL, BOP1, BORCS5,
BORCS7, BORCS8, BPHL, BPIFA2, BPTF, BRAF, BRAP, BRAT1, BRCA1, BRD1, BRD10, BRD2, BRD3, BRD3OS, BRD7, BRD9, BRD9P1, BRF1, BRF2, BRI3, BRI3BP, BRINP2, BRIX1, BRK1, BRME1,
BRMS1, BRMS1L, BROX, BRPF3, BRSK1, BRSK2, BRWD3, BSCL2, BSN, BSN-DT, BST1, BTAF1, BTBD1, BTBD18, BTBD2, BTBD3, BTBD3-AS1, BTBD6, BTBD7, BTC, BTG1, BTG2, BTG2-DT, BTK, BTLA,
BTN2A1, BTN2A2, BTN2A3P, BTN3A1, BTNL12P, BTRC, BUB1, BUB1B, BUB3, BUD13, BUD13-DT, BUD23, BUD31, BX072579.1, BX088723.1, BX284668.6, BX322234.2, BX323046.1, BX649601.1, BYSL, BZW1, BZW1-AS1, C10orf143, C10orf67, C10orf88,
C10orf88B, C10orf90, C11orf58, C11orf65, C11orf68, C11orf71, C12orf42, C12orf43, C12orf60, C12orf74, C12orf75-AS1, C12orf76, C15orf40, C15orf61, C16orf95-DT, C17orf100, C17orf107, C17orf113, C17orf114, C17orf75, C18orf54, C19orf12, C19orf38, C19orf44, C19orf48P,
C19orf53, C19orf81, C1D, C1GALT1, C1GALT1C1, C1orf105, C1orf159, C1orf21, C1orf220, C1orf35, C1orf50, C1orf52, C1orf53, C1orf56, C1orf74, C1QA, C1QBP, C1QL3, C1QL4, C1QTNF1, C1QTNF6, C1R, C1RL, C1S, C20orf203,
C22orf23, C2CD3, C2CD4A, C2CD4B, C2CD5, C2orf42, C2orf48, C2orf68, C2orf69, C3orf36, C3orf49, C3orf80, C3orf86P, C4orf33, C4orf36, C4orf46, C5, C5AR1, C5orf15, C5orf22, C5orf24, C5orf34, C5orf47, C5orf63, C6orf52,
C6orf62, C6orf89, C7orf57, C8G, C8orf33, C8orf76, C8orf82, C8orf88, C9, C9orf163, C9orf72, C9orf78, CA1, CA11, CA13, CA2, CA5AP1, CA8, CAAP1, CAB39, CAB39L, CABIN1, CABLES1, CABLES2, CABP1,
CABP1-DT, CACFD1, CACHD1, CACNA1A, CACNA1D, CACNA1E, CACNA1G, CACNA1H, CACNA2D1, CACNA2D2, CACNA2D4, CACNB1, CACNB3, CACNG7, CACTIN, CACUL1, CACYBP, CACYBPP3, CAD, CADM1, CADM2, CADM4, CADPS2, CAGE1, CALB1,
CALB2, CALCA, CALCB, CALCOCO1, CALCOCO2, CALCP, CALCRL, CALHM1, CALHM2, CALHM5, CALHM6, CALM1, CALM2, CALML4, CALR3, CALU, CAMK1, CAMK1D, CAMK2B, CAMK2D, CAMK4, CAMKK2, CAMKV, CAMLG, CAMP,
CAMSAP1, CAMSAP2, CAMSAP3, CAMTA1, CAMTA2, CAND1, CANT1, CANX, CAP1, CAP1P2, CAP2P1, CAPG, CAPN1, CAPN1-AS1, CAPN10, CAPN10-DT, CAPN12, CAPN14, CAPN2, CAPN5, CAPN7, CAPRIN1, CAPRIN2, CAPS2, CAPZA1,
CAPZB, CARD11, CARD16, CARD19, CARD8, CARD8-AS1, CARF, CARM1, CARMIL1, CARMIL2, CARMIL3, CARNMT1, CARS1, CARS2, CASC11, CASC18, CASC2, CASC3, CASD1, CASK, CASKIN2, CASP10, CASP2, CASP3, CASP4,
CASP4LP, CASP6, CASP7, CASP8, CASP8AP2, CASP9, CASS4, CAST, CASTOR1, CASTOR3P, CATIP, CATIP-AS1, CATSPER4, CATSPERD, CATSPERG, CATSPERT, CAV1, CBFA2T3, CBFB, CBL, CBLB, CBLL1, CBLL1-AS1, CBLN1, CBLN2,
CBLN3, CBR3-AS1, CBR4, CBX3, CBX4, CBX7, CBX8, CC2D1A, CC2D2A, CC2D2B, CCAR1, CCAR2, CCBE1, CCDC102B, CCDC106, CCDC107, CCDC110, CCDC112, CCDC117, CCDC12, CCDC121, CCDC122, CCDC124, CCDC125, CCDC127,
CCDC13, CCDC136, CCDC137P1, CCDC138, CCDC14, CCDC142, CCDC144A, CCDC144CP, CCDC144NL, CCDC146, CCDC148, CCDC149, CCDC15, CCDC150, CCDC157, CCDC159, CCDC162P, CCDC163, CCDC167, CCDC169, CCDC169-SOHLH2, CCDC171, CCDC174, CCDC175, CCDC177,
CCDC178, CCDC18, CCDC181, CCDC184, CCDC186, CCDC191, CCDC194, CCDC196, CCDC198, CCDC24, CCDC25, CCDC28A, CCDC28A-AS1, CCDC28B, CCDC3, CCDC30, CCDC32, CCDC39-AS1, CCDC40, CCDC42, CCDC43, CCDC50, CCDC51, CCDC57, CCDC59,
CCDC6, CCDC62, CCDC63, CCDC66, CCDC7, CCDC71L, CCDC74A, CCDC74B, CCDC81, CCDC82, CCDC83, CCDC85A, CCDC86, CCDC86P2, CCDC87, CCDC88A, CCDC88B, CCDC88C, CCDC88C-DT, CCDC9, CCDC92, CCDC92B, CCDC97, CCDC9B, CCER1,
CCKBR, CCL15, CCL16, CCL17, CCL23, CCL27, CCL3, CCL3-AS1, CCL3L3, CCL4, CCL4L2, CCL8, CCM2, CCN1, CCNA2, CCNB1, CCNB3, CCNC, CCND1, CCND3, CCNDBP1, CCNE2, CCNF, CCNG1, CCNG2,
CCNH, CCNI, CCNI2, CCNJ, CCNJL, CCNK, CCNL1, CCNL2, CCNP, CCNQ, CCNT1, CCP110, CCPG1, CCR1, CCR3, CCR5, CCR6, CCS, CCT2, CCT4, CCT6B, CCT6P2, CCT6P3, CCT8, CCZ1,
CCZ1B, CCZ1P1, CD101, CD160, CD163L1, CD164, CD1D, CD1E, CD22, CD226, CD24, CD244, CD247, CD27-AS1, CD274, CD276, CD28, CD2AP, CD300LG, CD320, CD36, CD37, CD3E, CD4, CD48,
CD53, CD55, CD58, CD59, CD6, CD63, CD70, CD72, CD79A, CD80, CD81, CD81-AS1, CD82, CD84, CD86, CD8A, CD93, CD96, CD99, CD99P1, CDADC1, CDAN1, CDC123, CDC14A, CDC14B,
CDC16, CDC20, CDC20-DT, CDC20B, CDC25B, CDC25C, CDC26, CDC27, CDC37, CDC40, CDC42BPG, CDC42EP3, CDC42EP4, CDC42SE1, CDC42SE2, CDC45, CDC6, CDC7, CDC73, CDCA2, CDCA3, CDCA3P1, CDCA5, CDCA7, CDCA7L,
CDCA8, CDH1, CDH12, CDH13-AS2, CDH15, CDH17, CDH2, CDH22, CDH23, CDH24, CDH26, CDHR1, CDHR2, CDHR3, CDIN1, CDIP1, CDIPT, CDIPTOSP, CDK10, CDK11A, CDK11B, CDK12, CDK13, CDK14, CDK17,
CDK18, CDK19, CDK2AP1, CDK2AP2, CDK3, CDK4, CDK5, CDK5R1, CDK5R2, CDK5RAP1, CDK5RAP2, CDK5RAP3, CDK6, CDK6-AS1, CDK7, CDK8, CDK9, CDKAL1, CDKL1, CDKL3, CDKL4, CDKN1B, CDKN1C, CDKN2A, CDKN2AIP,
CDKN2B, CDKN2C, CDKN2D, CDNF, CDON, CDPF1, CDR2, CDR2-DT, CDRT15P3, CDS2, CDV3, CDYL, CDYL2, CEACAM1, CEACAM7, CEBPA, CEBPA-DT, CEBPB, CEBPD, CEBPZ, CECR2, CECR3, CELA3B, CELF1, CELF2,
CELF2-AS2, CELF3, CELF4, CELF5, CELSR2, CEMIP, CEMIP2, CENATAC, CEND1, CENPA, CENPB, CENPBD1P, CENPC, CENPF, CENPI, CENPK, CENPL, CENPM, CENPO, CENPQ, CENPS, CENPS-CORT, CENPT, CENPU, CENPV,
CENPW, CEP104, CEP120, CEP128, CEP135, CEP162, CEP170, CEP19, CEP192, CEP250, CEP290, CEP295, CEP350, CEP41, CEP43, CEP44, CEP57, CEP57L1, CEP70, CEP72, CEP76, CEP83, CEP83-DT, CEP85, CEP85L,
CERCAM, CERK, CERKL, CERS1, CERS4, CERS6, CERT1, CES2, CES3, CES5A, CETN3, CETN3-AS1, CFAP126, CFAP184, CFAP206, CFAP20DC, CFAP20DC-AS1, CFAP210, CFAP251, CFAP263, CFAP276, CFAP36, CFAP410, CFAP418, CFAP43,
CFAP46, CFAP52, CFAP53, CFAP54, CFAP57, CFAP58, CFAP58-DT, CFAP61, CFAP65, CFAP68, CFAP69, CFAP69P1, CFAP74, CFAP77, CFAP97, CFAP99, CFDP1, CFL1, CFL1P1, CFLAR, CFLAR-AS1, CFP, CGAS, CGB1, CGB2,
CGB7, CGN, CGRRF1, CHAC1, CHAC2, CHAF1B, CHCHD1, CHCHD10, CHCHD2P1, CHCHD5, CHCHD6, CHCHD7, CHCT1, CHD1L, CHD5, CHD7, CHD8, CHD9, CHDH, CHEK1, CHEK2, CHERP, CHFR, CHGB, CHI3L2,
CHIT1, CHKB, CHKB-CPT1B, CHKB-DT, CHL1, CHLSN, CHM, CHMP1A, CHMP1B, CHMP2A, CHMP4A, CHMP4B, CHMP6, CHMP7, CHN1, CHODL, CHP1, CHPF, CHPF2, CHPT1, CHRM1-AS1, CHRNA7, CHRNB1, CHRNE, CHROMR,
CHST11, CHST3, CHST6, CHST7, CHSY1, CHTF18, CIAO1, CIAO2A, CIAO2B, CIAO3, CIAPIN1, CIB2, CIB4, CIBAR1, CIBAR1-DT, CIC, CIDEB, CIDECP1, CIITA, CILK1, CILP, CILP2, CIMAP3, CIMIP5, CIMIP6,
CIPC, CIRBP, CISD1, CISD3, CISTR, CIT, CITED2, CITED4, CIZ1, CKAP2L, CKB, CKLF-CMTM1, CKMT2-AS1, CKS1B, CLASP1, CLASP2, CLASRP, CLBA1, CLCC1, CLCF1, CLCN2, CLCN3, CLCN4, CLCN5, CLCN7,
CLDN1, CLDN10, CLDN12, CLDN14, CLDN14-AS1, CLDN16, CLDN34, CLDN4, CLDN5, CLDN6, CLDND1, CLDND1-AS1, CLEC12B, CLEC16A, CLEC17A, CLEC2D, CLEC7A, CLECL1P, CLGN, CLIC4, CLIC5, CLINT1, CLIP1, CLIP2, CLK1,
CLK2, CLK3, CLN3, CLN5, CLN6, CLN8, CLN8-AS1, CLNK, CLNS1A, CLOCK, CLP1, CLPB, CLPP, CLPSL2, CLPTM1, CLPTM1L, CLSTN2, CLSTN3, CLTA, CLTB, CLTC, CLTCL1, CLU, CLUH, CLUL1,
CLVS1, CMAHP, CMAS, CMKLR1, CMPK1, CMPK2, CMTM3, CMTM4, CMTR1, CNBD2, CNDP2, CNEP1R1, CNGA1, CNGB1, CNIH1, CNIH2, CNIH4, CNKSR3, CNMD, CNN2, CNNM2, CNNM3, CNOT1, CNOT10, CNOT11,
CNOT2, CNOT3, CNOT4, CNOT7, CNOT9, CNP, CNPPD1, CNPY1, CNPY2, CNPY4, CNR1, CNR2, CNST, CNTD1, CNTN1, CNTN2, CNTN3, CNTN5, CNTNAP2, CNTRL, CNTROB, COA1, COA3, COA5, COA8,
COBLL1, COCH, COG1, COG2, COG3, COG4, COG5, COG6, COG7, COG8, COIL, COL13A1, COL14A1, COL16A1, COL17A1, COL19A1, COL1A1, COL22A1, COL23A1, COL25A1, COL27A1, COL6A4P1, COL8A2, COL9A2, COL9A3,
COLCA1, COLEC11, COLGALT1, COMMD1, COMMD10, COMMD2, COMMD4, COMMD5, COMMD6, COMMD7, COMMD8, COMMD9, COMT, COMTD1, COPB1, COPE, COPG1, COPRS, COPS2, COPS3, COPS5, COPS5P2, COPS6, COPS7A, COPS7B,
COPS8, COPS8-DT, COPS9, COPZ1, COPZ2, COQ10A, COQ2, COQ3, COQ5, COQ6, COQ7, COQ7-DT, COQ8A, COQ9, CORO1A, CORO1C, CORO2A, CORO2B, CORO6, CORO7, CORO7-PAM16, COTL1, COX10, COX14, COX15,
COX16, COX17, COX18, COX4I1, COX5A, COX6A1, COX6C, COX6CP7, COX7A2L, COX7B, COX7C, COXFA4L3, CPA3, CPAMD8, CPB2-AS1, CPE, CPEB1, CPEB1-AS1, CPEB2, CPEB3, CPEB4, CPED1, CPLANE1, CPLANE2, CPM,
CPNE2, CPNE3, CPNE4, CPNE5, CPNE7, CPNE8, CPNE9, CPOX, CPPED1, CPSF1, CPSF1P2, CPSF4, CPSF4L, CPT1B, CPT1C, CPTP, CPVL, CR1, CR2, CR559946.1, CR936218.1, CRABP2, CRACD, CRACDL, CRACR2A,
CRADD, CRAMP1, CRAT, CRBN, CREB3, CREB3L1, CREB3L2, CREB3L4, CREB5, CREBBP, CREBZF, CREG2, CRELD1, CRELD2, CREM, CRHR1, CRHR2, CRIM1, CRIM1-DT, CRIP1, CRIP3, CRIPT, CRK, CRKL, CRLF1,
CRLF2, CRLF3, CRLS1, CROCC, CROCCP2, CROCCP3, CROT, CRTAM, CRTC1, CRTC3, CRYBB2P1, CRYBG1, CRYBG2, CRYGS, CRYL1, CRYM, CRYZ, CRYZL2P, CRYZL2P-SEC16B, CS, CSAD, CSDE1, CSE1L-DT, CSF1, CSF1R,
CSF3R, CSGALNACT1, CSGALNACT2, CSGALNACT2-DT, CSH1, CSH2, CSHL1, CSK, CSMD1, CSMD3, CSNK1A1, CSNK1D, CSNK1E, CSNK1G1, CSNK1G2, CSNK1G3, CSNK2A2, CSPP1, CSRNP2, CSRP1, CSRP1-AS1, CST9, CSTB, CSTBP1, CSTF1,
CSTF2, CSTF3, CSTF3-DT, CSTPP1, CT45A1, CT45A10, CT62, CT75, CTBP1, CTBP1-DT, CTBP2, CTC1, CTCF, CTCFL, CTDNEP1, CTDP1, CTDP1-DT, CTDSPL, CTH, CTHRC1, CTNNA1, CTNNA2, CTNNB1, CTNNBL1, CTNND1

Factor: STAG1 (STAG1 cohesin complex component)
